Organism: Xenopus laevis
Source: Xenbase phenotype annotations

Genes whose perturbation gives this phenotype (2):
- fzd7.L (frizzled class receptor 7 L homeolog): morpholino injection PMID:23562607
- fzd7.S (frizzled class receptor 7 S homeolog): morpholino injection PMID:23562607

Phenotype: absent pancreas
Absence of pancreas.
Identifier: XPO:0125064
Synonyms: missing pancreas
